Organism: Bos taurus
Source: Gene Ontology annotations
Aspect: molecular function
Evidence codes: IBA biological aspect of ancestor; IEA electronic annotation; ISS sequence or structural similarity

Genes annotated directly (5):
- ADAP1 (ArfGAP with dual PH domains 1): enables, IEA
- ADAP2 (ArfGAP with dual PH domains 2): enables, IEA
- KCNH1 (potassium voltage-gated channel subfamily H member 1): enables, ISS; IEA
- LAPTM4B (lysosomal protein transmembrane 4 beta): enables, ISS
- PIRT (phosphoinositide interacting regulator of transient receptor potential channels): enables, IBA; IEA

Genes annotated directly: enables, IBA (4):
TTPA CLVS2 RLBP1 CLVS1

Further genes annotated to more specific terms (61):
ACAP2, ACTN2, AKT1, ALOX15, AMER1, ARAP3, AVIL, CAPG, CGAS, COMMD1, DAPP1, DNM2, EXOC7, FCHO2, FRMPD4, FZD7, GRAMD2A, GSDMA, GSDMD, GSDME, GSN, JPH2, KCNJ1, KCNJ2, KCNJ3,
KCNQ1, KRIT1, MAPKAP1, MARK1, MTSS2, MYO1G, NCF1, OSBPL2, PFN2, PHLDA3, PLCD1, PLCZ1, PLEK, PLEK2, PLEKHA1, PLEKHA2, PLEKHA4, PLEKHA5, RAG2, RS1, SCIN, SDCBP, SNX14, SNX20, SNX21,
SNX3, STING1, SVIL, TPCN2, TULP1, TWF2, VIL1, VILL, WDR45B, WIPI2, ZFYVE1

GO term: phosphatidylinositol bisphosphate binding
Binding to phosphatidylinositol bisphosphate.
Identifier: GO:1902936
Parent terms: is a anion binding
Child terms with annotated genes: phosphatidylinositol-4,5-bisphosphate binding (44); phosphatidylinositol-3,4-bisphosphate binding (16); phosphatidylinositol-3,5-bisphosphate binding (18)
